Organism: Homo sapiens
Source: ChEA3 tissue library, innate immunity
Content: genes co-expressed with the factor in samples of this tissue

Co-expressed genes (300):
ZNG1E, ZNF383, MPLKIP, AP4S1, ALG14, CH17-472G23.2, CTD-2521M24.4, ZNF490, KLRD1, INO80C, NKAP, YAF2, ZNF426, FAM221A, TSPAN10, TRIM73, MYCBPAP, NOS1, SLC1A6, RP11-307A17.2, SPINK9, METTL8, CATSPERG, IZUMO2, KIR3DX1,
ZNF765, TRIM72, FOXP1, DMAC2L, GTF2IRD2, SLC27A5, CFAP107, TSLIG1, HINFP, FBXO48, SH2D3A, LMOD3, P2RX5-TAX1BP3, USHBP1, ZNF774, MTO1, TYW5, ELAPOR1, MIER1, EFCAB6, SLC9A4, HYKK, TPH2, PLPP2, ZSWIM1,
HSD17B2, EYS, EMP2, WHAMMP3, ZNF506, KCNE4, HELB, GRAMD4P3, RP3-449O17.1, ZNF556, APOBEC3D, SACK1F, PDE11A, WTIP, SAR1B, MRPS17P1, CA5A, U2AF1L4, ZNF321P, ZNF429, ACSBG1, NPFFR1, GCNT3, MANSC1, EFCAB11,
DENND2C, ZNF493, GDPGP1, ADGRD2, GALR1, OLA1P3, PDE4C, CYP1A2, C15orf40, SLFN12L, SLC35E3, HTN1, PIGP, POTEC, WFDC1, RASEF, ZC3H11D, CTD-2026D20.3, SP100, CYP3A5, FAM153CP, SHISA9, SFXN2, CCDC122, ASPA,
ZNF665, ZNF716, STPG1, C4BPB, MYLK3, KCNV1, TMEM105, SIGLEC8, PLXDC1, TPD52L1, SLC30A7, CCL28, HERC2P8, LRRC74B, CCNB3P1, ZNF583, CCDC125, CMC2, TRIM38, MTHFD2L, AC073333.1, MARVELD2, PKD1L2, TRIM59, PCBD2,
ZNF557, PGBD4, NCMAP, KLB, ETFBKMT, RHD, HERC2P5, FAM228B, TOGARAM2, MTRFR, RAD51D, RAD54L2, CFAP92, PLIN5, POLN, RP11-111M22.2, TMEM212, C2orf81, SPATA4, KIF6, KCNA7, SLC15A1, TMEM116, OPRD1, AC009060.1,
RP5-994D16.11, MS4A10, PCDHGA6, C6orf132, SLC25A45, ABRAXAS1, RPS6KA5, LRRC2, AC004813.1, NANOG, FSD2, CACNA1D, C4orf36, C12orf60, PCDHGA8, PDE6A, IYD, GABPB2, GOLGA2P5, MOGAT3, USP8, LRTOMT, RP11-286N22.8, ZNF66, CTD-2554C21.2,
HNRNPA1P54, INMT, TCEANC, GSTO2, ABHD1, CYP4F8, SENP5, TRPM6, DLEU1, SCRG1, PGM5P2, GLB1L3, DAND5, TRMT10B, ARL17B, RP11-154D6.2, FLT3LG, CCDC169, UQCRHL, TRAPPC3L, TRIML2, PRSS27, PABIR3, ADAMTSL3, AP002962.1,
GTF2IP7, MINAR2, CFAP69, EPPIN, F2RL3, DDX52, FUT1, TBR1, RP11-382D8.5, EFCAB12, MIXL1, EML6, ZNF70, RP11-58E21.1, FADS6, STMND1, IFT20, CCDC200, ZNF430, LINS1, GPLD1, FBXL18, EFCAB5, GRM6, ZNF850,
CFAP74, SLC44A3-AS1, TAF8, SLC6A20, UBE2D4, EFCAB3, PNLIPRP1, RP11-231P20.2, ZNF891, H2BC26, CAPS, ZNF595, NUGGC, SRP19, RP11-169L17.3, MMS22L, GNRHR2, VSIG10, RP11-44F14.1, KCNB1, BCAS4, FAM47E, SERPINA10, PPP1R13L, CHST6,
CHST12, L2HGDH, GLIPR1L2, LYPD5, SEC14L6, AP1S3, SPATA6L, DNAJC22, XKR9, HTN3, ERBB3, AGMAT, TCF23, RP11-15G8.1, RP11-551L14.4, ATF7IP2, CLN5, LYRM1, PPP5D1P, PIGB, MRE11, DNAH2, ZNF442, ONECUT3, SCNN1A,
ANKS4B, GYG2P1, LLPH, ADAM29, CCN5, ARSG, RP5-1198O20.5, GUSBP3, NXNL2, AL023875.1, MEIOC, ZNF99, MOBP, LCTL, SCLY, TMEM213, RP11-331G2.6, KLK10, SAG, ERVW-1, PROM2, STRC, NDUFA9, PCDHB1, SLC24A2

Transcription factor: KIN (Kin17 DNA and RNA binding protein)
